# Buphthalmos

Organism: Homo sapiens
Source: Harmonizome dataset DISEASES Text-mining Gene-Disease Association Evidence Scores 2025
Set type: disease
Association: gene-disease associations from automated text-mining of biomedical literature
Measurement: association by text-mining

OMIM mapping confirmed by DO. [LS]. (Human Disease Ontology, DOID_11211)

Genes (125):
- CYP1B1 (cytochrome P450 family 1 subfamily B member 1)
- LTBP2 (latent transforming growth factor beta binding protein 2)
- MYOC (myocilin)
- FOXC1 (forkhead box C1)
- PITX2 (paired like homeodomain 2)
- LTBP3 (latent transforming growth factor beta binding protein 3)
- WDR36 (WD repeat domain 36)
- MAB21L1 (mab-21 like 1)
- PAX6 (paired box 6)
- POMT1 (protein O-mannosyltransferase 1)
- FOXE3 (forkhead box E3)
- POMT2 (protein O-mannosyltransferase 2)
- CPAMD8 (C3 and PZP like alpha-2-macroglobulin domain containing 8)
- OCRL (OCRL inositol polyphosphate-5-phosphatase)
- MPDU1 (mannose-P-dolichol utilization defect 1)
- DAG1 (dystroglycan 1)
- B3GLCT (beta 3-glucosyltransferase)
- ADAMTS10 (ADAM metallopeptidase with thrombospondin type 1 motif 10)
- PITX3 (paired like homeodomain 3)
- FKTN (fukutin)
- MAB21L2 (mab-21 like 2)
- DPM3 (dolichyl-phosphate mannosyltransferase subunit 3, regulatory)
- NF1 (neurofibromin 1)
- OPTN (optineurin)
- TEK (TEK receptor tyrosine kinase)
- SRD5A3 (steroid 5 alpha-reductase 3)
- COL4A1 (collagen type IV alpha 1 chain)
- FKRP (fukutin related protein)
- ANGPT1 (angiopoietin 1)
- DPM2 (dolichyl-phosphate mannosyltransferase subunit 2, regulatory)
- RXYLT1 (ribitol xylosyltransferase 1)
- DOLK (dolichol kinase)
- NTF4 (neurotrophin 4)
- SIX6 (SIX homeobox 6)
- PRSS56 (serine protease 56)
- ASB10 (ankyrin repeat and SOCS box containing 10)
- DPM1 (dolichyl-phosphate mannosyltransferase subunit 1, catalytic)
- ST18 (ST18 C2H2C-type zinc finger transcription factor)
- LRP2 (LDL receptor related protein 2)
- POMGNT1 (protein O-linked mannose N-acetylglucosaminyltransferase 1 (beta 1,2-))
- MAB21L3 (mab-21 like 3)
- ANGPT4 (angiopoietin 4)
- PGAP2 (post-GPI attachment to proteins 2)
- LMX1B (LIM homeobox transcription factor 1 beta)
- TMCO1 (transmembrane and coiled-coil domains 1)
- SLC4A11 (solute carrier family 4 member 11)
- ADAMTS17 (ADAM metallopeptidase with thrombospondin type 1 motif 17)
- TLCD5 (TLC domain containing 5)
- GNAQ (G protein subunit alpha q)
- FBN1 (fibrillin 1)
- SMAD9 (SMAD family member 9)
- CKB (creatine kinase B)
- CHRDL1 (chordin like 1)
- SH3PXD2B (SH3 and PX domains 2B)
- CKMT2 (creatine kinase, mitochondrial 2)
- CKMT1B (creatine kinase, mitochondrial 1B)
- CKM (creatine kinase, M-type)
- FOXF2 (forkhead box F2)
- SVEP1 (sushi, von Willebrand factor type A, EGF and pentraxin domain containing 1)
- CRYBB2 (crystallin beta B2)
- FOXD3 (forkhead box D3)
- COL8A2 (collagen type VIII alpha 2 chain)
- ANGPT2 (angiopoietin 2)
- CA8 (carbonic anhydrase 8 (inactive))
- VSX2 (visual system homeobox 2)
- FOXC2 (forkhead box C2)
- CLDN34 (claudin 34)
- EGFLAM (EGF like, fibronectin type III and laminin G domains)
- COL11A1 (collagen type XI alpha 1 chain)
- ITPKA (inositol-trisphosphate 3-kinase A)
- CRYGS (crystallin gamma S)
- GPNMB (glycoprotein nmb)
- LOXL1 (lysyl oxidase like 1)
- GMDS (GDP-mannose 4,6-dehydratase)
- TBC1D17 (TBC1 domain family member 17)
- TRIM44 (TRIM family member 44)
- POU4F2 (POU class 4 homeobox 2)
- RBM41 (RNA binding motif protein 41)
- SIX3 (SIX homeobox 3)
- ADAMTSL4 (ADAMTS like 4)
- DCDC1 (doublecortin domain containing 1)
- TBK1 (TANK binding kinase 1)
- VSX1 (visual system homeobox 1)
- CA5B (carbonic anhydrase 5B)
- TMEM98 (transmembrane protein 98)
- HCCS (holocytochrome c synthase)
- ZNF469 (zinc finger protein 469)
- LARP7 (La ribonucleoprotein 7, transcriptional regulator)
- ATOH7 (atonal bHLH transcription factor 7)
- ARHGAP40 (Rho GTPase activating protein 40)
- CA13 (carbonic anhydrase 13)
- PCMTD1 (protein-L-isoaspartate (D-aspartate) O-methyltransferase domain containing 1)
- FAM9A (family with sequence similarity 9 member A)
- CDK13 (cyclin dependent kinase 13)
- ZNF644 (zinc finger protein 644)
- PTPRB (protein tyrosine phosphatase receptor type B)
- COG7 (component of oligomeric golgi complex 7)
- TRIM8 (tripartite motif containing 8)
- PGAP3 (post-GPI attachment to proteins phospholipase 3)
- CA14 (carbonic anhydrase 14)
- LAMC3 (laminin subunit gamma 3)
- ARMCX4 (armadillo repeat containing X-linked 4)
- ITGA9 (integrin subunit alpha 9)
- GPATCH3 (G-patch domain containing 3)
- OTP (orthopedia homeobox)
- MCPH1 (microcephalin 1)
- EMC9 (ER membrane protein complex subunit 9)
- MOSMO (modulator of smoothened)
- CAGE1 (cancer antigen 1)
- TMTC2 (transmembrane O-mannosyltransferase targeting cadherins 2)
- FBLN5 (fibulin 5)
- MAB21L4 (mab-21 like 4)
- ALG2 (ALG2 alpha-1,3/1,6-mannosyltransferase)
- WT1 (WT1 transcription factor)
- CA5A (carbonic anhydrase 5A)
- RBM46 (RNA binding motif protein 46)
- B3GALNT2 (beta-1,3-N-acetylgalactosaminyltransferase 2)
- PAPSS2 (3'-phosphoadenosine 5'-phosphosulfate synthase 2)
- OTX2 (orthodenticle homeobox 2)
- CHM (CHM Rab escort protein)
- CA7 (carbonic anhydrase 7)
- BMP4 (bone morphogenetic protein 4)
- POMGNT2 (protein O-linked mannose N-acetylglucosaminyltransferase 2 (beta 1,4-))
- EXOC2 (exocyst complex component 2)
- MFAP2 (microfibril associated protein 2)
